embryonic/larval midgut (part 4 of 6)
Drosophila melanogaster, Alliance of Genome Resources curated wild-type expression

Middle part of the embryonic/larval alimentary canal. The midgut runs from the proventriculus to its posterior end, where it meets the hindgut, immediately anterior to the insertion of the Malpighian tubules. In the larva, there are the 4 gastric caeca at the anterior end.

Identifier: FBbt:00001882
Synonyms: larval midgut; midintestine
Parent terms: is a midgut; part of embryonic/larval gut
Child terms with annotated genes: midgut imaginal island (12); embryonic/larval anterior midgut (104); embryonic/larval middle midgut (81); embryonic/larval posterior midgut (91); embryonic/larval midgut cell (161); gastric caecum (214); larval midgut epithelium (128); larval anterior-middle midgut junction (1)

Genes expressed here, continued:
- CadN: (wandering third instar larval stage, in situ reporter)
- CG34150: (embryonic stage 16, RNA in situ); (embryonic stage 13, RNA in situ); 2 more
- mEFTs: (embryonic stage 14, RNA in situ); (embryonic stage 16, RNA in situ); 2 more
- eIF3b: (embryonic stage 16, RNA in situ); (embryonic stage 14, RNA in situ); 2 more
- Ttc1: (embryonic stage 16, RNA in situ); (embryonic stage 14, RNA in situ); 2 more
- CG8031: (embryonic stage 16, RNA in situ); (embryonic stage 14, RNA in situ); 2 more
- mRpS28: (embryonic stage 15, RNA in situ); (embryonic stage 16, RNA in situ); 2 more
- und: (embryonic stage 14, RNA in situ); (embryonic stage 15, RNA in situ); 2 more
- Pus7 (Pseudouridine synthase 7): (embryonic stage 16, RNA in situ); (embryonic stage 14, RNA in situ); 2 more
- lilli: (embryonic stage, in situ reporter); (wandering third instar larval stage, in situ reporter)
- scu: (embryonic stage 14, RNA in situ); (embryonic stage 16, RNA in situ); 2 more
- sNPF: (third instar larval stage, mass spec) PMID:21214272
- emei: (embryonic stage 13, RNA in situ); (embryonic stage 14, RNA in situ); 2 more
- ctp: (embryonic stage 13, RNA in situ); (embryonic stage 14, RNA in situ); 2 more
- CNBP: (embryonic stage 15, RNA in situ); (embryonic stage 14, RNA in situ); 2 more
- DppIII (Dipeptidyl aminopeptidase III): (embryonic stage 14, RNA in situ); (embryonic stage 13, RNA in situ); 2 more
- caps: (wandering third instar larval stage, in situ reporter)
- Dlc90F: (embryonic stage 16, RNA in situ); (embryonic stage 15, RNA in situ); 2 more
- mRpL40 (mitochondrial ribosomal protein L40): (embryonic stage 15, RNA in situ); (embryonic stage 14, RNA in situ); 2 more
- mRpL52: (embryonic stage 16, RNA in situ); (embryonic stage 14, RNA in situ); 2 more
- pes (peste): (wandering third instar larval stage, RNA in situ) PMID:21948708; (third instar - cleared gut stage, RNA in situ) PMID:21948708
- ClpX: (embryonic stage 14, RNA in situ); (embryonic stage 16, RNA in situ); 2 more
- Cyt-c-p: (embryonic stage 16, RNA in situ); (embryonic stage 15, RNA in situ); 2 more
- Phb2: (embryonic stage 13, RNA in situ); (embryonic stage 15, RNA in situ); 2 more
- LysB: (larval stage, transcript expression) PMID:8159165
- Tim10: (embryonic stage 15, RNA in situ); (embryonic stage 16, RNA in situ); 2 more
- Daao1: (embryonic stage 14, RNA in situ); (embryonic stage 13, RNA in situ); 2 more
- MsrA: (embryonic stage 16, RNA in situ); (larval stage, RNA in situ) PMID:1295740; 3 more
- Ilp4: (third instar larval stage, RNA in situ) PMID:11250149
- ATPsynO: (embryonic stage 14, RNA in situ); (embryonic stage 16, RNA in situ); 2 more
- ScpX: (embryonic stage 15, RNA in situ); (embryonic stage 14, RNA in situ); 2 more
- Mtch: (embryonic stage 16, RNA in situ); (embryonic stage 15, RNA in situ); 2 more
- HDAC1: (embryonic stage 14, RNA in situ); (embryonic stage 13, RNA in situ); 2 more
- Ccdc58: (embryonic stage 14, RNA in situ); (embryonic stage 13, RNA in situ); 2 more
- CG9630: (embryonic stage 14, RNA in situ); (embryonic stage 13, RNA in situ); 2 more
- CG32982: (embryonic stage 15, RNA in situ); (embryonic stage 16, RNA in situ); 2 more
- Ns3: (embryonic stage 13, RNA in situ); (embryonic stage 15, RNA in situ); 2 more
- CG3699: (embryonic stage 16, RNA in situ); (embryonic stage 15, RNA in situ); 2 more
- Ost48: (embryonic stage 13, RNA in situ); (embryonic stage 15, RNA in situ); 2 more
- Art4: (embryonic stage 15, RNA in situ); (embryonic stage 16, RNA in situ); 2 more
- Gclm: (embryonic stage 16, RNA in situ); (embryonic stage 13, RNA in situ); 2 more
- Art3: (embryonic stage 14, RNA in situ); (embryonic stage 16, RNA in situ); 2 more
- Noc1: (embryonic stage 14, RNA in situ); (embryonic stage 13, RNA in situ); 2 more
- Cyp6a2: (third instar larval stage, RNA in situ) PMID:19289821
- Ama: (embryonic stage 14, RNA in situ); (embryonic stage 16, RNA in situ); 2 more
- Prp40: (embryonic stage 13, RNA in situ); (embryonic stage 14, RNA in situ); 2 more
- CG5989: (embryonic stage 13, RNA in situ); (embryonic stage 16, RNA in situ); 2 more
- Kyat: (embryonic stage 14, RNA in situ); (embryonic stage 13, RNA in situ); 2 more
- Pgant1: (embryonic stage 15, RNA in situ); (embryonic stage 14, RNA in situ); 2 more
- sog: (embryonic stage 15, RNA in situ); (embryonic stage 16, RNA in situ); 2 more
- mthl1: (embryonic stage 15, RNA in situ) PMID:22711569; (embryonic stage 14, RNA in situ) PMID:22711569; 2 more
- gukh: (embryonic stage 15, RNA in situ); (embryonic stage 13, RNA in situ); 2 more
- UK114: (embryonic stage 15, RNA in situ); (embryonic stage 14, RNA in situ); 2 more
- CG9386: (embryonic stage 16, RNA in situ); (embryonic stage 13, RNA in situ); 2 more
- Cdc14: (embryonic stage 14, RNA in situ); (embryonic stage 15, RNA in situ); 2 more
- Gbeta13F: (embryonic stage 14, RNA in situ); (embryonic stage 15, RNA in situ); 2 more
- Cyp6w1: (third instar larval stage, RNA in situ) PMID:19289821
- Npc2a: (embryonic stage 16, RNA in situ) PMID:17804599; (embryonic stage 13, RNA in situ) PMID:17804599; 3 more
- Su(P): (embryonic stage 16, RNA in situ); (embryonic stage 13, RNA in situ); 2 more
- CG4199 (uncharacterized protein): (embryonic stage 14, RNA in situ); (embryonic stage 16, RNA in situ); 2 more
- Acbp1 (Acyl-CoA binding protein 1): (embryonic stage 13, RNA in situ); (embryonic stage 14, RNA in situ); 2 more
- Mvk: (embryonic stage 15, RNA in situ); (embryonic stage 13, RNA in situ); 2 more
- Dnz1: (embryonic stage 16, RNA in situ); (embryonic stage 14, RNA in situ); 2 more
- Bap55: (embryonic stage 15, RNA in situ); (embryonic stage 13, RNA in situ); 2 more
- CanB2: (embryonic stage 13, RNA in situ); (embryonic stage 14, RNA in situ); 2 more
- CG33155: (embryonic stage 15, RNA in situ); (embryonic stage 13, RNA in situ); 2 more
- Hat1: (embryonic stage 13, RNA in situ); (embryonic stage 15, RNA in situ); 2 more
- l(3)02104: (wandering third instar larval stage, in situ reporter)
- Gdi: (embryonic stage 13, RNA in situ); (embryonic stage 15, RNA in situ); 2 more
- tmod: (embryonic stage 16, RNA in situ); (embryonic stage 14, RNA in situ); 2 more
- CG11417: (embryonic stage 14, RNA in situ); (embryonic stage 16, RNA in situ); 2 more
- Idh3a: (embryonic stage 13, RNA in situ); (embryonic stage 15, RNA in situ); 2 more
- ras: (embryonic stage 15, RNA in situ); (embryonic stage 16, RNA in situ); 2 more
- CG3860: (embryonic stage 14, RNA in situ); (embryonic stage 16, RNA in situ); 2 more
- eEF1delta: (embryonic stage 15, RNA in situ); (embryonic stage 13, RNA in situ); 2 more
- AOX1: (embryonic stage 13, RNA in situ); (embryonic stage 15, RNA in situ); 2 more
- Cyp4e2: (third instar larval stage, RNA in situ) PMID:19289821; (embryonic stage 15, RNA in situ); 7 more
- Agpat4 (1-Acylglycerol-3-phosphate O-acyltransferase 4): (embryonic stage 15, RNA in situ); (embryonic stage, RNA in situ) PMID:29518114; 3 more
- tko: (embryonic stage 13, RNA in situ); (embryonic stage 15, RNA in situ); 2 more
- alpha-Spec: (embryonic stage 15, RNA in situ); (embryonic stage 13, RNA in situ); 2 more
- LysRS: (embryonic stage 16, RNA in situ); (embryonic stage 15, RNA in situ); 2 more
- Ssdp: (embryonic stage 14, RNA in situ); (embryonic stage 15, RNA in situ); 2 more
- Fak: (embryonic stage 16, protein expression) PMID:10611323; (embryonic stage 13, protein expression) PMID:10611323; 3 more
- stv: (embryonic stage 14, RNA in situ); (embryonic stage 13, RNA in situ); 2 more
- ATPsynD: (embryonic stage 16, RNA in situ); (embryonic stage 14, RNA in situ); 2 more
- RagC-D: (embryonic stage 13, RNA in situ); (embryonic stage 15, RNA in situ); 2 more
- sim: (embryonic stage 13, in situ reporter) PMID:17241775; (embryonic stage 15, in situ reporter) PMID:17241775; 2 more
- l(3)9D4: (embryonic stage, in situ reporter) PMID:28305845
- Ufc1: (embryonic stage 13, RNA in situ); (embryonic stage 15, RNA in situ); 2 more
- Pgd: (third instar larval stage, in situ reporter) PMID:1765265
- COX4: (embryonic stage 16, RNA in situ); (embryonic stage 14, RNA in situ); 2 more
- CG11961: (embryonic stage 15, RNA in situ); (embryonic stage 13, RNA in situ); 2 more
- 14-3-3epsilon: (wandering third instar larval stage, in situ reporter)
- Mad: (embryonic stage 16, RNA in situ); (embryonic stage 15, immunohistochemistry) PMID:12672013; 4 more
- e(y)3: (embryonic stage 15, RNA in situ); (embryonic stage 16, RNA in situ); 2 more
- ref(2)P: (embryonic stage 14, RNA in situ); (embryonic stage 13, RNA in situ); 2 more
- lambdaTry: (embryonic stage 13, RNA in situ); (embryonic stage 15, RNA in situ); 2 more
- CG12592: (embryonic stage 13, RNA in situ); (embryonic stage 16, RNA in situ); 2 more
- kraken: (embryonic stage, RNA in situ) PMID:9831651; (third instar larval stage, RNA in situ) PMID:9831651; 5 more
- CG43367: (embryonic stage 15, RNA in situ); (embryonic stage 13, RNA in situ); 2 more
- snRNP-U1-70K: (embryonic stage 16, RNA in situ); (embryonic stage 13, RNA in situ); 2 more
- cpa: (embryonic stage 16, RNA in situ); (embryonic stage 14, RNA in situ); 2 more
- Mical: (embryonic stage 14, RNA in situ); (embryonic stage 15, RNA in situ); 3 more
- CG2841: (embryonic stage 15, RNA in situ); (embryonic stage 13, RNA in situ); 2 more
- Cyp304a1: (embryonic stage 16, RNA in situ) PMID:19289821; (embryonic stage 13, RNA in situ); 7 more
- nebu: (embryonic stage 15, RNA in situ); (embryonic stage 13, RNA in situ); 2 more
- Fer1HCH: (embryonic stage 16, RNA in situ) PMID:17603097; (embryonic stage 15, RNA in situ) PMID:17603097; 2 more
- CG14712: (embryonic stage 14, RNA in situ); (embryonic stage 16, RNA in situ); 2 more
- Hou: (embryonic stage 13, RNA in situ); (embryonic stage 16, RNA in situ); 2 more
- Pax: (embryonic stage 16, RNA in situ) PMID:11179695
- CG31937: (embryonic stage 15, RNA in situ); (embryonic stage 14, RNA in situ); 2 more
- l(3)04053: (embryonic stage 13, RNA in situ); (embryonic stage 15, RNA in situ); 2 more
- Prps: (embryonic stage 13, RNA in situ); (embryonic stage 14, RNA in situ); 2 more
- l(2)05287: (embryonic stage 16, RNA in situ); (embryonic stage 13, RNA in situ); 2 more
- Ctps: (embryonic stage 14, RNA in situ); (embryonic stage 15, RNA in situ); 2 more
- CG2875: (embryonic stage 13, RNA in situ); (embryonic stage 14, RNA in situ); 2 more
- TBC1D23: (embryonic stage 16, RNA in situ); (embryonic stage 15, RNA in situ); 2 more
- Gclc: (embryonic stage 14, RNA in situ); (embryonic stage 16, RNA in situ); 2 more
- l(3)j1E7: (wandering third instar larval stage, in situ reporter)
- meigo: (embryonic stage 15, RNA in situ); (embryonic stage 13, RNA in situ); 2 more
- moody: (embryonic stage 16, RNA in situ); (embryonic stage 14, RNA in situ); 2 more
- CG18493: (embryonic stage 13, RNA in situ); (embryonic stage 14, RNA in situ); 2 more
- mRpS26: (embryonic stage 14, RNA in situ); (embryonic stage 15, RNA in situ); 2 more
- IleRS: (embryonic stage 16, RNA in situ); (embryonic stage 13, RNA in situ); 2 more
- Dh31: (third instar larval stage, mass spec) PMID:21214272
- Elp2: (embryonic stage 16, RNA in situ); (embryonic stage 13, RNA in situ); 2 more
- CG15818: (embryonic stage 13, RNA in situ); (embryonic stage 15, RNA in situ); 2 more
- Hsdl2: (embryonic stage 13, RNA in situ); (embryonic stage 15, RNA in situ); 2 more
- CG14881: (embryonic stage 14, RNA in situ); (embryonic stage 16, RNA in situ); 2 more
- l(3)09070: (wandering third instar larval stage, in situ reporter)
- Inx3: (embryonic stage 16, RNA in situ); (embryonic stage 14, RNA in situ); 2 more
- TfIIS (RNA polymerase II elongation factor): (embryonic stage 16, RNA in situ); (embryonic stage 13, RNA in situ); 2 more
- Naa35: (embryonic stage 15, RNA in situ); (embryonic stage 13, RNA in situ); 2 more
- Cht2: (third instar larval stage, immunohistochemistry) PMID:27832982
- CG2811: (embryonic stage 16, RNA in situ); (embryonic stage 14, RNA in situ); 2 more
- CG31381 (uncharacterized protein): (embryonic stage 13, RNA in situ); (embryonic stage 14, RNA in situ); 2 more
- CG12128: (embryonic stage 13, RNA in situ); (embryonic stage 16, RNA in situ); 2 more
- eIF2γ: (embryonic stage 16, RNA in situ); (embryonic stage 14, RNA in situ); 2 more
- CenG1A: (embryonic stage 13, RNA in situ); (embryonic stage 15, RNA in situ); 2 more
- CAH3: (larval stage, transcript expression) PMID:27250760
- Hsp60A: (embryonic stage 13, RNA in situ); (embryonic stage 14, RNA in situ); 2 more
- RpS15Ab: (embryonic stage 16, RNA in situ); (embryonic stage 15, RNA in situ); 2 more
- Rpn11: (embryonic stage 14, RNA in situ); (embryonic stage 16, RNA in situ); 2 more
- SpdS: (embryonic stage 14, RNA in situ); (embryonic stage 15, RNA in situ); 2 more
- CG3776: (embryonic stage 15, RNA in situ); (embryonic stage 16, RNA in situ); 2 more
- Naa20A: (embryonic stage 14, RNA in situ); (embryonic stage 15, RNA in situ); 2 more
- CG12301: (embryonic stage 15, RNA in situ); (embryonic stage 13, RNA in situ); 2 more
- Elp3: (embryonic stage 16, RNA in situ); (embryonic stage 13, RNA in situ); 2 more
- hth: (wandering third instar larval stage, in situ reporter)
- CG3156: (embryonic stage 13, RNA in situ); (embryonic stage 15, RNA in situ); 2 more
- vls (valois): (embryonic stage 15, RNA in situ); (embryonic stage 16, RNA in situ); 2 more
- CG6345: (embryonic stage 14, RNA in situ); (embryonic stage 13, RNA in situ); 2 more
- CG15561: (embryonic stage 16, RNA in situ); (embryonic stage 14, RNA in situ); 2 more
- Tgs1: (embryonic stage 14, RNA in situ); (embryonic stage 16, RNA in situ); 2 more
- Mpcp2: (embryonic stage 13, RNA in situ); (embryonic stage 14, RNA in situ); 2 more
- ERR: (embryonic stage 15, RNA in situ); (embryonic stage 13, RNA in situ); 2 more
- ttm50: (embryonic stage 13, RNA in situ); (embryonic stage 15, RNA in situ); 2 more
- CG17568: (embryonic stage 15, RNA in situ); (embryonic stage 13, RNA in situ); 2 more
- l(2)37Bb (lethal (2) 37Bb): (embryonic stage 16, RNA in situ); (embryonic stage 15, RNA in situ); 2 more
- PsGEF: (embryonic stage 15, in situ reporter) PMID:19422675
- Adhr: (embryonic stage 13, RNA in situ); (embryonic stage 16, RNA in situ); 2 more
- Oda: (embryonic stage 13, northern) PMID:8878684; (dorsal closure stage, northern) PMID:8878684; 8 more
- Eglp2: (embryonic stage 14, RNA in situ); (embryonic stage 13, RNA in situ); 2 more
- PCNA: (embryonic stage 15, RNA in situ); (embryonic stage 15, RNA in situ) PMID:23979936; 3 more
- Tom40: (embryonic stage 13, RNA in situ); (embryonic stage 16, RNA in situ); 2 more
- Gmppa: (embryonic stage 16, RNA in situ); (embryonic stage 13, RNA in situ); 2 more
- AP-2mu: (embryonic stage 14, RNA in situ) PMID:10375633; (embryonic stage 16, RNA in situ) PMID:10375633; 3 more
- Nop10: (embryonic stage 13, RNA in situ); (embryonic stage 14, RNA in situ); 2 more
- CG31233: (embryonic stage 15, RNA in situ); (embryonic stage 16, RNA in situ); 2 more
- CG9331: (embryonic stage 13, RNA in situ); (embryonic stage 16, RNA in situ); 2 more
- f-cup: (embryonic stage 16, RNA in situ); (embryonic stage 15, RNA in situ); 2 more
- Bacc: (embryonic stage 14, RNA in situ); (embryonic stage 13, RNA in situ); 2 more
- CG17508 (uncharacterized protein): (embryonic stage 16, RNA in situ); (embryonic stage 15, RNA in situ); 2 more
- Galphas: (embryonic stage 13, RNA in situ); (embryonic stage 15, RNA in situ); 2 more
- CG30116: (embryonic stage 14, RNA in situ); (embryonic stage 16, RNA in situ); 2 more
- CG11089: (embryonic stage 13, RNA in situ); (embryonic stage 15, RNA in situ); 2 more
- AIMP2: (embryonic stage 15, RNA in situ); (embryonic stage 16, RNA in situ); 2 more
- wun: (wandering third instar larval stage, in situ reporter)
- Tmep: (embryonic stage 14, RNA in situ); (embryonic stage 13, RNA in situ); 2 more
- CG7943: (embryonic stage 16, RNA in situ); (embryonic stage 14, RNA in situ); 2 more
- CG12177 (uncharacterized protein): (embryonic stage 13, RNA in situ); (embryonic stage 16, RNA in situ); 2 more
- Urod: (embryonic stage 13, RNA in situ); (embryonic stage 16, RNA in situ); 2 more
- Cyp28d1: (third instar larval stage, RNA in situ) PMID:19289821
- Ilp2: (embryonic stage 12, RNA in situ) PMID:11250149; (embryonic stage 16, RNA in situ) PMID:11250149; 4 more
- trol: (embryonic stage 16, RNA in situ) PMID:10824099; (embryonic stage 16, RNA in situ); 5 more
- CG14805: (embryonic stage 13, RNA in situ); (embryonic stage 15, RNA in situ); 2 more
- dco: (embryonic stage 13, RNA in situ); (embryonic stage 16, RNA in situ); 2 more
- Ubx: (embryonic stage 13, immunohistochemistry) PMID:2573526; (embryonic stage 14, immunohistochemistry) PMID:2573526
- VhaAC39-1: (embryonic stage 16, RNA in situ); (embryonic stage 13, RNA in situ); 2 more
- Gk1 (Glycerol kinase 1): (embryonic stage 15, RNA in situ); (embryonic stage 16, RNA in situ); 2 more
- mthl14: (embryonic stage 15, RNA in situ) PMID:22711569
- Polr2D: (embryonic stage 13, RNA in situ); (embryonic stage 15, RNA in situ); 2 more
- Trm1: (embryonic stage 16, RNA in situ); (embryonic stage 15, RNA in situ); 2 more
- CG11400: (embryonic stage 14, RNA in situ); (embryonic stage 16, RNA in situ); 2 more
- eIF3j: (embryonic stage 13, RNA in situ); (embryonic stage 14, RNA in situ); 2 more
- Lip1 (Lipase 1): (embryonic stage 13, RNA in situ); (embryonic stage 14, RNA in situ); 2 more
- Osbp: (embryonic stage 13, RNA in situ); (embryonic stage 16, RNA in situ); 2 more
- CG3106 (uncharacterized protein): (embryonic stage 13, RNA in situ); (embryonic stage 15, RNA in situ); 2 more
- mRpS18B: (embryonic stage 16, RNA in situ); (embryonic stage 14, RNA in situ); 2 more
- Ada2b: (embryonic stage 16, RNA in situ); (embryonic stage 13, RNA in situ); 2 more
- Abd-B: (embryonic stage 13, immunohistochemistry) PMID:2573526; (embryonic stage 14, immunohistochemistry) PMID:2573526
- Cyp1: (embryonic stage 15, RNA in situ); (embryonic stage 14, RNA in situ); 2 more
- CG2931: (embryonic stage 13, RNA in situ); (embryonic stage 14, RNA in situ); 2 more
- FeCH: (embryonic stage 16, RNA in situ); (embryonic stage 13, RNA in situ); 2 more
- CG8778: (embryonic stage 13, RNA in situ); (embryonic stage 15, RNA in situ); 2 more
- Lipt1: (embryonic stage 16, RNA in situ); (embryonic stage 14, RNA in situ); 2 more
- SERCA: (embryonic stage 16, RNA in situ); (embryonic stage 13, RNA in situ); 2 more
- CG4619 (uncharacterized protein): (embryonic stage 15, RNA in situ); (embryonic stage 13, RNA in situ); 2 more
- slo: (larval stage, transcript expression) PMID:27250760
- Max: (embryonic stage 16, RNA in situ); (embryonic stage 13, RNA in situ); 2 more
- cuc: (wandering third instar larval stage, in situ reporter)
- CG31917: (embryonic stage 13, RNA in situ); (embryonic stage 15, RNA in situ); 2 more
- Sox14: (embryonic stage 15, RNA in situ); (embryonic stage 16, RNA in situ); 2 more
- Cyt-b5: (larval stage, in situ reporter) PMID:8725239; (embryonic stage 14, RNA in situ); 4 more
- vkg: (embryonic stage, in situ reporter)
- TTLL12: (embryonic stage 13, RNA in situ); (embryonic stage 15, RNA in situ); 2 more
- Prp16: (embryonic stage 13, RNA in situ); (embryonic stage 14, RNA in situ); 2 more
- Acat1: (embryonic stage 16, RNA in situ); (embryonic stage 13, RNA in situ); 2 more
- vito: (embryonic stage 14, RNA in situ); (embryonic stage 15, RNA in situ); 2 more
- CG4042: (embryonic stage 15, RNA in situ); (embryonic stage 16, RNA in situ); 2 more
- Hsp26: (embryonic stage 15, RNA in situ); (embryonic stage 14, RNA in situ); 2 more
- Elp1: (embryonic stage 13, RNA in situ); (embryonic stage 16, RNA in situ); 2 more
- CycD: (embryonic stage 15, RNA in situ); (embryonic stage 13, RNA in situ); 2 more
- mAcon2: (embryonic stage 16, RNA in situ); (embryonic stage 13, RNA in situ); 2 more
- Aef1 (Adult enhancer factor 1): (embryonic stage 16, RNA in situ); (embryonic stage 13, RNA in situ); 2 more
- CG14636: (embryonic stage 14, RNA in situ); (embryonic stage 16, RNA in situ); 2 more
- beta-Man: (embryonic stage 16, RNA in situ); (embryonic stage 13, RNA in situ); 2 more
- Indy: (embryonic stage 16, RNA in situ); (embryonic stage 15, RNA in situ); 2 more
- sano: (embryonic stage, in situ reporter) PMID:19956736; (embryonic stage, RNA in situ) PMID:19956736
- Cyp9f3 (Cytochrome P450 9f3): (embryonic stage 15, RNA in situ); (embryonic stage 14, RNA in situ); 2 more
- SRPK (SR Protein Kinase): (embryonic stage 15, RNA in situ); (embryonic stage 14, RNA in situ); 2 more
- CG14309: (embryonic stage 15, RNA in situ); (embryonic stage 13, RNA in situ); 2 more
- Act5C: (embryonic stage 15, RNA in situ); (embryonic stage 14, RNA in situ); 2 more
- CG6340: (embryonic stage 14, RNA in situ); (embryonic stage 15, RNA in situ); 2 more
- CG8229: (embryonic stage 15, RNA in situ); (embryonic stage 13, RNA in situ); 2 more
- Srrm1 (Serine-arginine repetitive matrix 1): (embryonic stage 14, RNA in situ) PMID:24907259; (embryonic stage 13, RNA in situ) PMID:24907259; 2 more
- PTPMT1: (embryonic stage 14, RNA in situ); (embryonic stage 15, RNA in situ); 2 more
- LManV: (embryonic stage 14, RNA in situ); (embryonic stage 16, RNA in situ); 2 more
- CG42497: (embryonic stage 13, RNA in situ); (embryonic stage 15, RNA in situ); 2 more
- yem: (embryonic stage 16, RNA in situ); (embryonic stage 13, RNA in situ); 2 more
- ND-13B: (embryonic stage 14, RNA in situ); (embryonic stage 15, RNA in situ); 2 more
- LManVI: (embryonic stage 15, RNA in situ); (embryonic stage 13, RNA in situ); 2 more
- CG32176: (embryonic stage 15, RNA in situ); (embryonic stage 14, RNA in situ); 2 more
- fkh: (embryonic stage, in situ reporter) PMID:10349623; (embryonic stage 15, RNA in situ); 7 more
- CG3987: (embryonic stage 14, RNA in situ); (embryonic stage 13, RNA in situ); 2 more
- Hsp110: (embryonic stage 13, RNA in situ); (embryonic stage 14, RNA in situ); 3 more
- CG11007: (embryonic stage 15, RNA in situ); (embryonic stage 14, RNA in situ); 2 more
- Cog4: (embryonic stage 14, RNA in situ); (embryonic stage 15, RNA in situ); 2 more
- CCT2 (Chaperonin containing TCP1 subunit 2): (embryonic stage 15, RNA in situ); (embryonic stage 16, RNA in situ); 2 more
- GstO3: (embryonic stage 16, RNA in situ); (embryonic stage 14, RNA in situ); 2 more
- Trim9: (embryonic stage 15, RNA in situ); (embryonic stage 14, RNA in situ); 2 more
- CG9837 (uncharacterized protein): (embryonic stage 14, RNA in situ); (embryonic stage 13, RNA in situ); 2 more
- CG11583 (uncharacterized protein): (embryonic stage 14, RNA in situ); (embryonic stage 15, RNA in situ); 2 more
- AIMP1: (embryonic stage 14, RNA in situ); (embryonic stage 15, RNA in situ); 2 more
- CG3939: (embryonic stage 14, RNA in situ); (embryonic stage 13, RNA in situ); 2 more
- CG7970: (embryonic stage 14, RNA in situ); (embryonic stage 13, RNA in situ); 2 more
- Rrp5: (embryonic stage 15, RNA in situ); (embryonic stage 16, RNA in situ); 2 more
- GAA1 (Glycosylphosphatidylinositol anchor attachment 1): (embryonic stage 14, RNA in situ); (embryonic stage 16, RNA in situ); 2 more
- Agpat2: (embryonic stage 15, RNA in situ); (embryonic stage 16, RNA in situ); 2 more
- CCT1 (Chaperonin containing TCP1 subunit 1): (embryonic stage 15, RNA in situ); (embryonic stage 13, RNA in situ); 2 more
- CG7881: (embryonic stage 13, RNA in situ); (embryonic stage 16, RNA in situ); 2 more
- CG4752: (embryonic stage 14, RNA in situ); (embryonic stage 16, RNA in situ); 2 more
- moi: (embryonic stage 16, RNA in situ); (embryonic stage 13, RNA in situ); 2 more
- Naxd: (embryonic stage 15, RNA in situ); (embryonic stage 16, RNA in situ); 2 more
- mir-10: (embryonic stage 14, RNA in situ) PMID:22393361; (embryonic stage 16, RNA in situ) PMID:22393361; 1 more
- Vrp1: (embryonic stage 16, RNA in situ); (embryonic stage 14, RNA in situ); 2 more
- Gdap1: (first instar larval stage, in situ reporter) PMID:25122658; (embryonic stage 15, RNA in situ); 4 more
- CG16753: (embryonic stage 16, RNA in situ); (embryonic stage 15, RNA in situ); 2 more
- CAH9: (larval stage, transcript expression) PMID:27250760
- Vsp37A: (embryonic stage 15, RNA in situ); (embryonic stage 16, RNA in situ); 2 more
- CG1598: (embryonic stage 16, RNA in situ); (embryonic stage 13, RNA in situ); 2 more
- Ugt37D1: (embryonic stage 13, RNA in situ); (embryonic stage 16, RNA in situ); 2 more
- opa (odd paired): (embryonic stage 13, RNA in situ); (embryonic stage 15, RNA in situ); 2 more
- CG9436: (embryonic stage 16, RNA in situ); (embryonic stage 13, RNA in situ); 2 more
- cyc: (embryonic stage 13, RNA in situ); (embryonic stage 15, RNA in situ); 2 more
- CG12391: (embryonic stage 14, RNA in situ); (embryonic stage 13, RNA in situ); 2 more
- Vha100-2: (embryonic stage 16, RNA in situ); (embryonic stage 13, RNA in situ); 3 more
- CG12091: (embryonic stage 15, RNA in situ); (embryonic stage 14, RNA in situ); 2 more
- babos: (embryonic stage 14, RNA in situ); (embryonic stage 13, RNA in situ); 2 more
- GM130: (embryonic stage 16, RNA in situ); (embryonic stage 13, RNA in situ); 2 more
- Cyp28a5: (embryonic stage 15, RNA in situ); (embryonic stage, RNA in situ) PMID:19289821; 4 more
- CG7702: (embryonic stage 14, RNA in situ); (embryonic stage 13, RNA in situ); 2 more
- Pi3K68D: (embryonic stage 13, RNA in situ); (embryonic stage 16, RNA in situ); 2 more
- Tab2 (TAK1-associated binding protein 2): (embryonic stage 16, in situ reporter) PMID:12324946; (embryonic stage 13, in situ reporter) PMID:12324946; 3 more
- Tif-IA: (embryonic stage 13, RNA in situ); (embryonic stage 14, RNA in situ); 2 more
- ND-15: (embryonic stage 14, RNA in situ); (embryonic stage 16, RNA in situ); 2 more
- awd: (embryonic stage 15, RNA in situ); (embryonic stage 13, RNA in situ); 2 more
- CG11334: (embryonic stage 15, RNA in situ); (embryonic stage 16, RNA in situ); 2 more
- CG8728: (embryonic stage 14, RNA in situ); (embryonic stage 13, RNA in situ); 2 more
- TTLL4B: (embryonic stage 13, RNA in situ); (embryonic stage 16, RNA in situ); 2 more
- janA: (embryonic stage 14, RNA in situ); (embryonic stage 13, RNA in situ); 2 more
- CG17328: (embryonic stage 16, RNA in situ); (embryonic stage 14, RNA in situ); 2 more
- Scgalpha (Sarcoglycan alpha): (embryonic stage, RNA in situ) PMID:15161095
- spn-A: (embryonic stage 15, RNA in situ); (embryonic stage 14, RNA in situ); 2 more
- l(3)07882: (embryonic stage 16, RNA in situ); (embryonic stage 14, RNA in situ); 2 more
- Mettl5: (embryonic stage 16, RNA in situ); (embryonic stage 13, RNA in situ); 2 more
- Gbeta5: (embryonic stage 13, RNA in situ); (embryonic stage 14, RNA in situ); 2 more
- CG8067: (embryonic stage 14, RNA in situ); (embryonic stage 15, RNA in situ); 2 more
- Rab5: (embryonic stage 16, RNA in situ); (embryonic stage 14, RNA in situ); 2 more
- tapas: (embryonic stage 16, RNA in situ); (embryonic stage 13, RNA in situ); 2 more
- CG7215: (embryonic stage 15, RNA in situ); (embryonic stage 13, RNA in situ); 2 more
- Tbc1d15-17: (embryonic stage 14, RNA in situ); (embryonic stage 16, RNA in situ); 2 more
- Eip63F-1: (larval stage, RNA in situ) PMID:7671827
- CG33494: (embryonic stage 14, RNA in situ); (embryonic stage 15, RNA in situ); 2 more
- Hacd2: (embryonic stage 15, RNA in situ); (embryonic stage 13, RNA in situ); 2 more
- CG9609: (embryonic stage 14, RNA in situ); (embryonic stage 13, RNA in situ); 2 more
